# noonan

Organism: Homo sapiens
Source: Harmonizome dataset GeneRIF Biological Term Annotations
Set type: biological term
Association: gene-biological term associations from literature-supported statements describing functions of genes
Measurement: association by literature curation

Genes (20):
PTPN11 SPRED2 RAF1 KRAS SPRED1 SHOC2 MAP2K1 PLAT SERPINE1 PTPN1 STAT3 CBL GH1 NRAS SOS1 NF1 IGF1 MAP2K2 PDGFRB RIT1
